SEPTIN3 (Homo sapiens): relations recorded in MSigDB transcription factor motif sets

SEPTIN3 has its expression controlled by LEF1; MAX; MYC; MYCN; NHLH1; PAX4; REPIN1; SREBF1; TCF3; TFAP4; ZBTB18.